GO term: MAP kinase kinase kinase activity
Species: Homo sapiens
Database: Gene Ontology annotations
Description: Catalysis of the phosphorylation and activation of a MAP kinase kinase; each MAP kinase kinase can be phosphorylated by any of several MAP kinase kinase kinases.
Identifier: GO:0004709
Synonyms: MAPK/ERK kinase kinase activity; MEKK activity
Parent terms: is a protein serine/threonine kinase activity
Child terms with annotated genes: JUN kinase kinase kinase activity (9)
Aspect: molecular function
Evidence codes: EXP inferred from experiment; IBA biological aspect of ancestor; IDA direct assay; IEA electronic annotation; IMP mutant phenotype; ISS sequence or structural similarity; NAS non-traceable author statement; TAS traceable author statement

Genes annotated directly (18):
- ARAF (A-Raf proto-oncogene, serine/threonine kinase): enables, IBA
- MAP3K7 (mitogen-activated protein kinase kinase kinase 7): enables, EXP PMID:11460167; IDA PMID:11460167; IDA (has input UniProtKB:P52562) PMID:8663074; IDA PMID:9079627; 3 more
- MAP3K8 (mitogen-activated protein kinase kinase kinase 8): enables, IDA (part of MAPK cascade; occurs in cytoplasm) PMID:1833717; TAS; IEA
- MAP3K1 (mitogen-activated protein kinase kinase kinase 1): enables, NAS PMID:9808624; TAS; IEA
- MAP3K13 (mitogen-activated protein kinase kinase kinase 13): enables, IDA PMID:11726277; IEA
- MAP3K11 (mitogen-activated protein kinase kinase kinase 11): enables, IMP PMID:15258589; IEA
- MAP3K4 (mitogen-activated protein kinase kinase kinase 4): enables, IDA (has input MAP2K4; has input MAP2K6; has input MAP2K3) PMID:9305639; IDA PMID:9827804; IEA
- MAP3K15 (mitogen-activated protein kinase kinase kinase 15): enables, IDA PMID:26732173; IEA; IBA
- MOS (MOS proto-oncogene, serine/threonine kinase): enables, ISS
- MAP3K6 (mitogen-activated protein kinase kinase kinase 6): enables, IDA PMID:9875215; TAS PMID:9875215; IEA; IBA
- LRRK2 (leucine rich repeat kinase 2): enables, IDA (has input MAP2K3; has input MAP2K4; has input MAP2K6; has input MAP2K7) PMID:19302196
- RAF1 (Raf-1 proto-oncogene, serine/threonine kinase): enables, IBA; IEA
- MAP3K20 (mitogen-activated protein kinase kinase kinase 20): enables, IDA PMID:11836244; IDA (has input MAP2K3; has input MAP2K6; directly positively regulates MAP kinase kinase activity) PMID:11836244; IDA PMID:15737997; IDA PMID:32289254; 3 more
- EGFR (epidermal growth factor receptor): enables, NAS PMID:15542601
- TAOK2 (TAO kinase 2): enables, NAS PMID:22683681
- MAP3K5 (mitogen-activated protein kinase kinase kinase 5): enables, IDA (part of neuron intrinsic apoptotic signaling pathway in response to oxidative stress) PMID:15983381; IDA PMID:17210579; TAS PMID:8974401; IEA; 1 more
- BRAF (B-Raf proto-oncogene, serine/threonine kinase): enables, IBA
- MAP3K3 (mitogen-activated protein kinase kinase kinase 3): enables, TAS PMID:9006902; IEA

Genes annotated directly: enables, IEA (6):
- MAP3K10 (mitogen-activated protein kinase kinase kinase 10)
- MAP3K12 (mitogen-activated protein kinase kinase kinase 12)
- MAP3K14 (mitogen-activated protein kinase kinase kinase 14)
- MAP3K2 (mitogen-activated protein kinase kinase kinase 2)
- MAP3K21 (mitogen-activated protein kinase kinase kinase 21)
- MAP3K9 (mitogen-activated protein kinase kinase kinase 9)

Complexes and other annotated entities (2):
- TAK1-TAB complex, TAB2 variant: enables, IDA PMID:11460167
- TAK1-TAB complex, TAB3 variant: enables, IDA PMID:11460167

Further genes annotated to more specific terms (2):
RIPK1, RIPK2
